Organism: Homo sapiens
Source: miEAA, GO Annotations indirect mature

microRNAs (152):
hsa-miR-548i hsa-miR-4319 hsa-miR-4735-5p hsa-miR-151a-5p hsa-miR-129-5p hsa-miR-6736-5p hsa-miR-4446-5p hsa-miR-548ad-5p hsa-miR-205-3p hsa-miR-4282 hsa-miR-4473 hsa-miR-548d-5p hsa-miR-548ab hsa-miR-4666a-5p hsa-miR-548n hsa-miR-548ae-5p hsa-miR-125b-5p hsa-miR-4424 hsa-miR-548ap-5p hsa-miR-181c-5p hsa-miR-335-5p hsa-miR-3666 hsa-miR-193a-3p hsa-miR-190a-3p hsa-miR-6729-5p
hsa-miR-652-3p hsa-miR-559 hsa-miR-301a-3p hsa-miR-548j-5p hsa-miR-4775 hsa-miR-877-5p hsa-miR-3133 hsa-miR-3161 hsa-miR-215-5p hsa-miR-345-3p hsa-miR-548av-3p hsa-miR-4708-5p hsa-miR-3713 hsa-miR-377-5p hsa-miR-21-5p hsa-miR-4732-3p hsa-miR-26b-5p hsa-miR-34b-3p hsa-miR-519c-3p hsa-miR-548ak hsa-miR-302c-3p hsa-miR-5004-5p hsa-miR-28-3p hsa-miR-130a-3p hsa-miR-99b-5p
hsa-miR-5694 hsa-miR-548g-3p hsa-miR-512-3p hsa-miR-576-5p hsa-miR-548a-5p hsa-miR-222-3p hsa-miR-519b-3p hsa-miR-6858-5p hsa-miR-6086 hsa-miR-656-3p hsa-miR-3144-3p hsa-miR-6793-3p hsa-miR-7705 hsa-miR-8054 hsa-miR-548y hsa-miR-1262 hsa-miR-7-5p hsa-miR-92a-3p hsa-miR-3915 hsa-miR-3152-3p hsa-miR-192-5p hsa-miR-4671-3p hsa-miR-383-5p hsa-miR-193b-3p hsa-miR-301b-3p
hsa-miR-27a-3p hsa-miR-4696 hsa-miR-765 hsa-miR-655-5p hsa-miR-548aq-5p hsa-miR-548am-5p hsa-miR-1224-5p hsa-miR-5590-3p hsa-miR-548k hsa-miR-4701-3p hsa-miR-548av-5p hsa-miR-5011-5p hsa-miR-5011-3p hsa-miR-599 hsa-miR-548o-5p hsa-miR-130b-3p hsa-miR-128-3p hsa-miR-5006-3p hsa-miR-4480 hsa-miR-99b-3p hsa-miR-6741-5p hsa-miR-4755-5p hsa-miR-6761-5p hsa-miR-519a-3p hsa-miR-6796-3p
hsa-miR-548h-5p hsa-miR-548c-5p hsa-miR-548bb-5p hsa-miR-3150b-3p hsa-miR-340-5p hsa-miR-32-3p hsa-miR-122b-5p hsa-miR-548b-5p hsa-miR-181b-5p hsa-miR-548ay-5p hsa-miR-548w hsa-miR-142-5p hsa-miR-670-5p hsa-miR-4689 hsa-miR-4295 hsa-miR-4784 hsa-miR-4759 hsa-miR-181a-5p hsa-miR-3942-3p hsa-miR-4751 hsa-miR-100-5p hsa-miR-548ar-5p hsa-miR-377-3p hsa-miR-4649-5p hsa-miR-182-3p
hsa-miR-151b hsa-miR-6888-5p hsa-miR-520f-3p hsa-miR-6501-3p hsa-miR-3936 hsa-miR-4799-5p hsa-miR-365a-3p hsa-miR-136-5p hsa-miR-6875-5p hsa-miR-6873-5p hsa-miR-548as-5p hsa-miR-548l hsa-miR-99a-5p hsa-miR-3174 hsa-miR-590-3p hsa-miR-181d-5p hsa-miR-4263 hsa-miR-7845-5p hsa-miR-3126-5p hsa-miR-3658 hsa-miR-8485 hsa-miR-125a-5p hsa-miR-99a-3p hsa-miR-26a-5p hsa-miR-454-3p
hsa-miR-4324 hsa-miR-548au-5p

microRNA set: aminophospholipid transport (GO:0015917)
